Organism: Homo sapiens
Source: Enrichr library Rare Diseases GeneRIF Gene Lists
Set type: genes associated with a disease
Resource: https://www.ncbi.nlm.nih.gov/gene/about-generif

Genes (80):
ACTR2, ACTR3, ADA, ADAMTS13, AKT1, ANTXR1, ANTXR2, ARAP3, C1QA, C3, CARD9, CASP1, CEBPB, CXCL8, CYBA, CYBB, DEFA1, DEFA1B, DEFA5, DEFB4A, DKK1, DUOX1, DUOX2, EIF2AK2, EMILIN1,
EMILIN2, EXOC6, FANCB, FCGR2C, GSK3A, GSK3B, HDAC8, HIF1A, HNP1, HSP90AB1, HSPB1, IL1B, IL1R2, IL23A, ITGA2, ITGB1, JUN, JUNB, LRP6, MAP2K1, MAP2K2, MAP2K4, MEFV, MIR124-1, MIR493,
MMP2, MTSS1, NCF1, NCF2, NCF4, NLRP1, NLRP3, NOTCH1, PLG, PON1, PPIA, PRDX1, PRKAR2A, PTEN, RAPGEF3, RBPJ, RSPO2, SERPINA1, SMAD4, SNAPC4, TF, TGFB1, TLE1, TLR2, TLR6,
TLR9, VCAM1, VEGFA, VWF, ZFP36

Gene set: Anthrax
